# Brd3 (bromodomain containing 3)

Organism: Mus musculus
Source: TransmiR v3, ChIP-seq

Level 1: binding at a predicted promoter (63):
- mmu-let-7f-2
- mmu-mir-101c
- mmu-mir-107
- mmu-mir-1191b
- mmu-mir-12185
- mmu-mir-12186
- mmu-mir-12187
- mmu-mir-12197
- mmu-mir-12206
- mmu-mir-1902
- mmu-mir-1932
- mmu-mir-1946b
- mmu-mir-1955
- mmu-mir-1956
- mmu-mir-1970c
- mmu-mir-207
- mmu-mir-21a
- mmu-mir-23b
- mmu-mir-24-1
- mmu-mir-27b
- mmu-mir-3057
- mmu-mir-3086
- mmu-mir-3113
- mmu-mir-466j
- mmu-mir-497b
- mmu-mir-5104b
- mmu-mir-5136
- mmu-mir-5615-1
- mmu-mir-5615-2
- mmu-mir-5620
- mmu-mir-5624
- mmu-mir-5627
- mmu-mir-6236
- mmu-mir-6374
- mmu-mir-6769b
- mmu-mir-688
- mmu-mir-6896
- mmu-mir-6899
- mmu-mir-692-3
- mmu-mir-6921
- mmu-mir-6922
- mmu-mir-6926
- mmu-mir-695
- mmu-mir-701
- mmu-mir-7012
- mmu-mir-702
- mmu-mir-7021
- mmu-mir-7038
- mmu-mir-7060
- mmu-mir-7085
- mmu-mir-7088
- mmu-mir-718
- mmu-mir-762
- mmu-mir-7653
- mmu-mir-7654
- mmu-mir-7655
- mmu-mir-7658
- mmu-mir-7666
- mmu-mir-804
- mmu-mir-8091
- mmu-mir-8107
- mmu-mir-8111
- mmu-mir-98

Level 2: binding at a promoter supported by high-throughput data (198):
mmu-mir-343, mmu-mir-6946, mmu-mir-1291, mmu-mir-6977, mmu-mir-6984, mmu-mir-6959, mmu-mir-7073, mmu-mir-6911, mmu-mir-8095, mmu-mir-6898, mmu-mir-6993, mmu-mir-5621, mmu-mir-5116, mmu-mir-532, mmu-mir-7068, mmu-mir-26b, mmu-mir-5100, mmu-mir-7235, mmu-mir-6938, mmu-mir-5125, mmu-mir-6907, mmu-mir-7063, mmu-mir-320, mmu-mir-501, mmu-mir-6937,
mmu-mir-7054, mmu-mir-140, mmu-mir-3473g, mmu-mir-7039, mmu-mir-6967-2, mmu-mir-6928, mmu-mir-7065, mmu-mir-30d, mmu-mir-7084, mmu-mir-1982, mmu-mir-8108, mmu-mir-7083, mmu-mir-1981, mmu-mir-5106, mmu-mir-3058, mmu-mir-6997, mmu-mir-5617, mmu-mir-6902, mmu-mir-1967, mmu-mir-8098, mmu-mir-7043, mmu-let-7i, mmu-mir-686, mmu-mir-6975, mmu-mir-7687,
mmu-mir-7071, mmu-mir-186, mmu-mir-6989, mmu-mir-5098, mmu-mir-1892, mmu-mir-7003, mmu-mir-7668, mmu-mir-324, mmu-mir-1192, mmu-mir-700, mmu-mir-6403, mmu-mir-7237, mmu-mir-5131, mmu-mir-7019, mmu-mir-8102, mmu-mir-6541, mmu-mir-350, mmu-mir-151, mmu-mir-877, mmu-mir-7682, mmu-mir-491, mmu-mir-3082, mmu-mir-7090, mmu-mir-744, mmu-mir-706,
mmu-mir-678, mmu-mir-188, mmu-mir-6987, mmu-let-7d, mmu-mir-374b, mmu-mir-7026, mmu-mir-3108, mmu-mir-6936, mmu-mir-7115, mmu-mir-1930, mmu-mir-1951, mmu-mir-1b, mmu-mir-362, mmu-mir-340, mmu-mir-1198, mmu-mir-5128, mmu-mir-1929, mmu-mir-6904, mmu-mir-3092, mmu-mir-707, mmu-mir-7082, mmu-mir-6951, mmu-mir-7079, mmu-mir-1936, mmu-mir-30e,
mmu-mir-7069, mmu-mir-8094, mmu-mir-339, mmu-let-7f-1, mmu-mir-6962, mmu-mir-1898, mmu-mir-7048, mmu-mir-687, mmu-mir-7067, mmu-mir-6966, mmu-mir-423, mmu-mir-193a, mmu-mir-6407, mmu-mir-6930, mmu-mir-7675, mmu-mir-3535, mmu-mir-7020, mmu-mir-500, mmu-mir-6353, mmu-mir-6947, mmu-mir-8092, mmu-mir-7053, mmu-mir-6970, mmu-mir-5619, mmu-mir-16-2,
mmu-mir-421, mmu-mir-6994, mmu-mir-6900, mmu-mir-6954, mmu-mir-664, mmu-mir-1964, mmu-mir-6912, mmu-mir-199a-1, mmu-mir-101a, mmu-mir-6965, mmu-mir-5132, mmu-mir-693, mmu-mir-103-2, mmu-mir-7081, mmu-mir-7225, mmu-mir-3473e, mmu-mir-3066, mmu-mir-6990, mmu-mir-1934, mmu-mir-6933, mmu-mir-3569, mmu-mir-7661, mmu-mir-7667, mmu-mir-1893, mmu-mir-30c-1,
mmu-mir-7051, mmu-mir-7670, mmu-mir-7674, mmu-mir-3087, mmu-mir-3077, mmu-mir-130b, mmu-mir-1843b, mmu-mir-6986, mmu-mir-7212, mmu-mir-7061, mmu-mir-719, mmu-let-7a-1, mmu-mir-1943, mmu-mir-6971, mmu-mir-7009, mmu-mir-6516, mmu-mir-6908, mmu-mir-7024, mmu-mir-1894, mmu-mir-8112, mmu-mir-7030, mmu-mir-7027, mmu-mir-15b, mmu-mir-3068, mmu-mir-3473f,
mmu-mir-5134, mmu-mir-7015, mmu-mir-6359, mmu-mir-6345, mmu-mir-301b, mmu-mir-7663, mmu-mir-5625, mmu-mir-3084-1, mmu-mir-7238, mmu-mir-3061, mmu-mir-32, mmu-mir-7075, mmu-mir-6948, mmu-mir-6968, mmu-mir-7017, mmu-mir-3094, mmu-mir-6967-1, mmu-mir-7006, mmu-mir-1190, mmu-mir-6913, mmu-mir-3084-2, mmu-mir-1839, mmu-mir-7a-1
